Gene list: kynurenic
Species: Homo sapiens
Database: Harmonizome dataset GeneRIF Biological Term Annotations
Set type: biological term
Association: gene-biological term associations from literature-supported statements describing functions of genes
Measurement: association by literature curation

Genes (9):
- ABCC4 (ATP binding cassette subfamily C member 4 (PEL blood group))
- ABCG2 (ATP binding cassette subfamily G member 2 (JR blood group))
- BAX (BCL2 associated X, apoptosis regulator)
- FGF1 (fibroblast growth factor 1)
- IL6 (interleukin 6)
- KMO (kynurenine 3-monooxygenase)
- KYAT3 (kynurenine aminotransferase 3)
- SLC22A6 (solute carrier family 22 member 6)
- SLC22A8 (solute carrier family 22 member 8)
